# glyoxylate cycle

Organism: Dictyostelium discoideum
Source: Gene Ontology annotations
Aspect: biological process
Evidence codes: IBA biological aspect of ancestor; IEA electronic annotation; TAS traceable author statement

A modification of the TCA cycle occurring in some plants and microorganisms, in which isocitrate is cleaved to glyoxylate and succinate. Glyoxylate can then react with acetyl-CoA to form malate.

Genes annotated directly (5):
- masA (malate synthase): involved in, IEA; IBA
- cshA (citrate synthase): acts upstream of or within, TAS PMID:15225305 | involved in, IEA
- DDB_G0273017 (isocitrate lyase): involved in, IBA
- masB (malate synthase): involved in, IBA
- gltA (citrate synthase): acts upstream of or within, TAS PMID:15225305 | involved in, IEA

Identifier: GO:0006097
Synonyms: glyoxylate bypass
Parent terms: is a carbohydrate metabolic process; is a glyoxylate metabolic process
